# impaired granulosa cell differentiation

Organism: Mus musculus
Source: Mouse Genome Informatics, Mammalian Phenotype annotations of single-gene genotypes

atypical production of or inability to produce the supporting cells for the developing female gamete in the ovary of mammals; granulosa cells form a single layer around the mammalian oocyte in the primordial ovarian follicle and advance to form a multilayered cumulus oophorus surrounding the ovum in the Graafian follicle

Genes whose perturbation gives this phenotype (9):
- Ntrk2 (neurotrophic tyrosine kinase, receptor, type 2): Ntrk2<tm1Rohr>/Ntrk2<tm1Rohr> PMID:15013804
- Csf1 (colony stimulating factor 1 (macrophage)): Csf1<op>/Csf1<op> PMID:8788202
- Sohlh2 (spermatogenesis and oogenesis specific basic helix-loop-helix 2): Sohlh2<tm1Rajk>/Sohlh2<tm1Rajk> PMID:18753606
- Ptgs2 (prostaglandin-endoperoxide synthase 2): Ptgs2<tm1Unc>/Ptgs2<tm1Unc> PMID:10342859
- Foxl2 (forkhead box L2): Foxl2<tm1Tre>/Foxl2<tm1Tre> PMID:14736745
- Cebpb (CCAAT/enhancer binding protein beta): Cebpb<tm1Pfj>/Cebpb<tm1Pfj> PMID:9303532
- Esr1 (estrogen receptor 1 (alpha)): Esr1<tm1Geog>/Esr1<tm1Geog> PMID:18339713
- Wt1 (WT1 transcription factor): Wt1<tm1Vih>/Wt1<+> PMID:24009315
- Prkaa1 (protein kinase, AMP-activated, alpha 1 catalytic subunit): Prkaa1<tm1Sbj>/Prkaa1<tm1Sbj> PMID:35459945

Identifier: MP:0003357
Parent terms: is a abnormal ovary physiology; is a abnormal cell differentiation
